Gene set: PMC10418437__F1
Species: Homo sapiens
Database: Harmonizome dataset PFOCR Pathway Figure Associations 2024
Description: Signaling pathways activated by free mtDNA in the pathogenesis of metabolic syndrome (Pathway Figure Optical Character Recognition, )
Study: PMC10418437
Link: https://pfocr.wikipathways.org/figures/PMC10418437__F1.html
Set type: pathway
Association: protein-pathway associations extracted from figures in published literature
Measurement: association by literature curation

Genes (11):
- CGAS (cyclic GMP-AMP synthase)
- IL1B (interleukin 1 beta)
- IRF3 (interferon regulatory factor 3)
- IRF7 (interferon regulatory factor 7)
- MYD88 (MYD88 innate immune signal transduction adaptor)
- NLRP3 (NLR family pyrin domain containing 3)
- TAB2 (TGF-beta activated kinase 1 (MAP3K7) binding protein 2)
- TAB3 (TGF-beta activated kinase 1 (MAP3K7) binding protein 3)
- TBK1 (TANK binding kinase 1)
- TLR9 (toll like receptor 9)
- TRAF6 (TNF receptor associated factor 6)
